GO term: dephosphorylation
Species: Saccharomyces cerevisiae S288C
Database: Gene Ontology annotations
Description: The process of removing one or more phosphoric (ester or anhydride) residues from a molecule.
Identifier: GO:0016311
Parent terms: is a phosphate-containing compound metabolic process
Child terms with annotated genes: protein dephosphorylation (7); phospholipid dephosphorylation (14)
Aspect: biological process
Evidence codes: IDA direct assay

Genes annotated directly (3):
- YCH1 (phosphatase YCH1): involved in, IDA PMID:19382206
- YOR283W (phosphoglycerate mutase): involved in, IDA PMID:19753119
- YNL108C (uncharacterized protein): involved in, IDA PMID:23569204

Further genes annotated to more specific terms (21):
LCB3 WHI2 PTC7 YSR3 INM2 INM1 LPP1 MET22 YMR1 INP51 PSR1 DPP1 PPT1 PTC5 FIG4 SAC1 INP53 LTP1 INP54 INP52 PTC4
